glycoprotein 6-alpha-L-fucosyltransferase activity
Bos taurus, Gene Ontology annotations

Catalysis of the reaction: N(4)-{N-acetyl-beta-D-glucosaminyl-(1->2)-alpha-D-mannosyl-(1->3)-[N-acetyl-beta-D-glucosaminyl-(1->2)-alpha-D-mannosyl-(1->6)]-beta-D-mannosyl-(1->4)-N-acetyl-beta-D-glucosaminyl-(1->4)-N-acetyl-beta-D-glucosaminyl}-L-asparagine + GDP-L-fucose = N(4)-{N-acetyl-beta-D-glucosaminyl-(1->2)-alpha-D-mannosyl-(1->3)-[N-acetyl-beta-D-glucosaminyl-(1->2)-alpha-D-mannosyl-(1->6)]-beta-D-mannosyl-(1->4)-N-acetyl-beta-D-glucosaminyl-(1->4)-[alpha-L-fucosyl-(1->6)]-N-acetyl-beta-D-glucosaminyl}asparagine + GDP + H+.

Identifier: GO:0008424
Parent terms: is a alpha-(1->6)-fucosyltransferase activity; is a catalytic activity, acting on a glycoprotein
Aspect: molecular function
Evidence codes: IEA electronic annotation; ISS sequence or structural similarity

Genes annotated directly (1):
- FUT8 (fucosyltransferase 8): enables, IEA; ISS
